DNA damage checkpoint signaling
Nakaseomyces glabratus CBS 138, Gene Ontology annotations

A signal transduction process that contributes to a DNA damage checkpoint.

Identifier: GO:0000077
Synonyms: DNA damage checkpoint; signal transduction involved in DNA damage checkpoint
Parent terms: is a DNA integrity checkpoint signaling; is a signal transduction in response to DNA damage
Child terms with annotated genes: mitotic DNA damage checkpoint signaling (14)
Aspect: biological process
Evidence codes: IEA electronic annotation

Genes annotated directly (1):
- CAGL0G09196g: acts upstream of or within, IEA

Further genes annotated to more specific terms (14):
- BMH1(B)
- CAGL0A03256g
- CAGL0C00473g
- CAGL0D01826g
- CAGL0H07535g
- CAGL0I09504g
- CAGL0J07216g
- CAGL0K01815g
- CAGL0K11440g
- CAGL0M11220g
- CAGL0M11550g
- GCN2 (serine/threonine-protein kinase GCN2)
- RAD50 (MRX complex DNA-binding subunit)
- RAD53 (serine/threonine/tyrosine protein kinase RAD53)
